# chemical compound accumulation: abnormal (1-phosphatidyl-1D-myo-inositol 3,5-bisphosphate)

Organism: Saccharomyces cerevisiae S288C
Source: Saccharomyces Genome Database phenotype annotations

Genes whose perturbation gives this phenotype (2):
- FIG4 (phosphatidylinositol-3,5-bisphosphate 5-phosphatase): null, classical genetics, hyperosmotic shock (0.9 M NaCl), transient hyperosmotic shock induced increase is lacking (25% of wildtype); also defective in subseq PMID:16607019; null, classical genetics, sodium chloride (0.9M), large defect in the synthesis and turnover of PI3,5P2 following hyperosmotic shock PMID:32583743; null, classical genetics, sodium chloride (0.9M), 33% reduction in the elevation of PI3,5P2 following hyperosmotic shock and an impaired rate of PI3,5 PMID:32583743
- VAC14 (Vac14p): reduction of function, classical genetics, sodium chloride (0.9M), PI(3,5)P2 levels do not increase in response to hyperosmotic stress as they do in wt cells PMID:19037259

Parent terms: is a chemical compound accumulation: abnormal
